# MCM complex binding

Organism: Bos taurus
Source: Gene Ontology annotations
Aspect: molecular function
Evidence codes: ISS sequence or structural similarity

Binding to an MCM complex.

Genes annotated directly (1):
- NEIL3 (nei like DNA glycosylase 3): enables, ISS

Identifier: GO:1904931
Synonyms: mini-chromosome maintenance complex binding
Parent terms: is a protein-containing complex binding
